Gene set: MP_ABNORMAL_CRANIAL_NEURAL_CREST_CELL_MORPHOLOGY
Species: Mus musculus
Database: MSigDB 2026.2.Mm, Mammalian Phenotype Ontology
Description: any structural anomaly of the neural crest cells (NCCs) originating in the anterior part of the developing embryo and residing between the mid-diencephalon and the forming hindbrain; cranial NCCs migrate dorsolaterally to form the craniofacial mesenchyme that differentiates into various craniofacial cartilages and bones, cranial neurons, glia, and connective tissues of the face; these cells enter the pharyngeal pouches and arches where they give rise to thymic cells, bones of the middle ear and jaw (mandible), and the odontoblasts of the tooth primordia; like their counterparts in the trunk, cranial NCCs also contribute to the developing peripheral nervous system, along with the pigmented cell (i.e. melanocyte) lineage
Exact source: MP:0012754

Members (7):
Efnb2, Kdr, Med23, Nedd4, Pdgfra, Sh3pxd2b, Six1
